PC(20:4(5Z,8Z,11Z,14Z)/18:4(6Z,9Z,12Z,15Z))
Homo sapiens, Harmonizome dataset HMDB Metabolites of Enzymes

Link: http://www.hmdb.ca/metabolites/HMDB08437
Set type: metabolite
Association: protein-metabolite associations by manual literature curation
Measurement: association by literature curation

Genes (77):
ABCB4, APOA5, ARFGAP1, ATP10A, ATP10B, ATP10D, ATP11A, ATP11B, ATP11C, ATP8A1, ATP8A2, ATP8B1, ATP8B2, ATP8B3, ATP8B4, ATP9A, BDH1, CEPT1, CHKA, CHPT1, CLC, LCAT, LPCAT1, LPCAT2, LPCAT3,
LRAT, LYPLA1, LYPLA2, MOGAT2, PCTP, PCYT1A, PCYT1B, PEBP1, PEBP4, PEMT, PITPNA, PITPNB, PITPNM1, PITPNM2, PITPNM3, PLA2G10, PLA2G12A, PLA2G12B, PLA2G15, PLA2G1B, PLA2G2A, PLA2G2C, PLA2G2D, PLA2G2E, PLA2G2F,
PLA2G3, PLA2G4A, PLA2G4B, PLA2G4C, PLA2G4D, PLA2G4E, PLA2G4F, PLA2G5, PLA2G6, PLB1, PLCD3, PLD1, PLD2, PLD3, PLD4, PLD6, PLSCR1, PLSCR2, PLSCR3, PLSCR4, PLSCR5, PLTP, PNPLA6, PTDSS1, SCGB1A1,
SGMS1, SGMS2
